TFRC
Homo sapiens, miEAA, miRTarBase mature

microRNAs (67):
hsa-miR-1227-3p, hsa-miR-1251-3p, hsa-miR-125a-5p, hsa-miR-126-5p, hsa-miR-1299, hsa-miR-1301-3p, hsa-miR-130b-5p, hsa-miR-136-5p, hsa-miR-152-5p, hsa-miR-16-5p, hsa-miR-17-3p, hsa-miR-181a-5p, hsa-miR-181b-5p, hsa-miR-181c-5p, hsa-miR-181d-5p, hsa-miR-182-3p, hsa-miR-200a-3p, hsa-miR-210-3p, hsa-miR-2117, hsa-miR-216b-3p, hsa-miR-218-5p, hsa-miR-22-3p, hsa-miR-302b-5p, hsa-miR-302d-5p, hsa-miR-3074-5p,
hsa-miR-3158-5p, hsa-miR-3183, hsa-miR-3185, hsa-miR-320a-3p, hsa-miR-342-3p, hsa-miR-34a-5p, hsa-miR-3622a-3p, hsa-miR-3622b-3p, hsa-miR-3664-3p, hsa-miR-375-3p, hsa-miR-4252, hsa-miR-4468, hsa-miR-4670-5p, hsa-miR-4705, hsa-miR-4722-3p, hsa-miR-4723-3p, hsa-miR-4733-5p, hsa-miR-4738-3p, hsa-miR-4753-3p, hsa-miR-4795-3p, hsa-miR-5047, hsa-miR-597-3p, hsa-miR-6070, hsa-miR-6079, hsa-miR-6128,
hsa-miR-627-5p, hsa-miR-636, hsa-miR-656-3p, hsa-miR-6727-3p, hsa-miR-6729-3p, hsa-miR-6747-3p, hsa-miR-6769b-3p, hsa-miR-6809-3p, hsa-miR-6821-3p, hsa-miR-6856-3p, hsa-miR-6895-3p, hsa-miR-7-5p, hsa-miR-7111-3p, hsa-miR-769-5p, hsa-miR-875-3p, hsa-miR-9-5p, hsa-miR-924
